Erythroxylum coca: curated Gene Ontology annotations
Source: UniProt-GOA
Evidence codes: IDA direct assay; ISS sequence or structural similarity

cocaine biosynthetic process (biological process, GO:0050799)
- MPOBMT (S-adenosyl-methionine 4-1-methyl-2-pyrrolidinyl-3-oxobutanic acid methyltransferase): involved in, IDA PMID:36442128
- CS (Cocaine synthase): involved in, IDA PMID:25406120
- CYP81AN15 (Ecgonone synthase): involved in, IDA PMID:36442128

ecgonine methyl ester biosynthetic process (biological process, GO:1901869)
- E7C196 (Methylecgonone reductase): involved in, IDA PMID:22665766

ecgonine methyl ester catabolic process (biological process, GO:1901868)
- E7C196: involved in, IDA PMID:22665766

ecgonone methyl ester biosynthetic process (biological process, GO:1901872)
- E7C196: involved in, IDA PMID:22665766

ecgonone methyl ester catabolic process (biological process, GO:1901871)
- E7C196: involved in, IDA PMID:22665766

putrescine catabolic process (biological process, GO:0009447)
- AOC2 (Spermidine copper dependent amine oxidase 2): involved in, IDA PMID:36442128
- AOC1 (Spermidine copper dependent amine oxidase 1): involved in, IDA PMID:36442128

spermidine biosynthetic process (biological process, GO:0008295)
- SPDS1 (Spermidine synthase 1): involved in, IDA PMID:36442128
- SPMT (Bifunctional spermidine synthase/N-methyltransferase): involved in, IDA PMID:36442128

spermidine catabolic process (biological process, GO:0046203)
- AOF1 (Spermidine flavin-dependent amine oxidase): involved in, IDA PMID:36442128

spermidine metabolic process (biological process, GO:0008216)
- SPMT: involved in, IDA PMID:36442128
- SMT (Spermidine N-methyltransferase): involved in, IDA PMID:36442128

tropane alkaloid biosynthetic process (biological process, GO:0009710)
- OGAS1 (3-oxoglutaric acid synthase 1): involved in, IDA PMID:36442128
- OGAS2 (3-oxoglutaric acid synthase 2): involved in, IDA PMID:36442128
- MPOBMT: involved in, IDA PMID:36442128
- CS: involved in, IDA PMID:25406120
- CYP81AN15: involved in, IDA PMID:36442128

peroxisome (cellular component, GO:0005777)
- AOC2: located in, IDA PMID:36442128
- AOF1: located in, IDA PMID:36442128
- AOC1: located in, IDA PMID:36442128

N-methyltransferase activity (molecular function, GO:0008170)
- SPMT: enables, IDA PMID:36442128
- SMT: enables, IDA PMID:36442128

acyltransferase activity (molecular function, GO:0016746)
- OGAS1: enables, IDA PMID:36442128
- OGAS2: enables, IDA PMID:36442128
- CS: enables, IDA PMID:25406120

identical protein binding (molecular function, GO:0042802)
- OGAS1: enables, ISS
- OGAS2: enables, ISS

methyltransferase activity (molecular function, GO:0008168)
- MPOBMT: enables, IDA PMID:36442128

monooxygenase activity (molecular function, GO:0004497)
- CYP81AN15: enables, IDA PMID:36442128

protein homodimerization activity (molecular function, GO:0042803)
- OGAS1: enables, ISS
- OGAS2: enables, ISS

spermidine synthase activity (molecular function, GO:0004766)
- SPDS1: enables, IDA PMID:36442128
- SPMT: enables, IDA PMID:36442128
